Organism: Homo sapiens
Source: TargetScanHuman 8.0
Method: default predictions from seed matches in 3' UTRs; a lower score predicts stronger repression

Cumulative weighted context++ score -0.4 or lower (33):
- BCL6 (BCL6 transcription repressor)
- CSNK1D (casein kinase 1 delta)
- ENTPD1 (ectonucleoside triphosphate diphosphohydrolase 1)
- FBXL2 (F-box and leucine rich repeat protein 2)
- FGF7 (fibroblast growth factor 7)
- GID8 (GID complex subunit 8 homolog)
- GOLGA7B (golgin A7 family member B)
- IER5 (immediate early response 5)
- KCNC4 (potassium voltage-gated channel subfamily C member 4)
- KCNH6 (potassium voltage-gated channel subfamily H member 6)
- KLHL3 (kelch like family member 3)
- LHX6 (LIM homeobox 6)
- LIN54 (lin-54 DREAM MuvB core complex component)
- MEMO1 (mediator of cell motility 1)
- MMD2 (monocyte to macrophage differentiation associated 2)
- NCDN (neurochondrin)
- NFIB (nuclear factor I B)
- NUDT13 (nudix hydrolase 13)
- POMGNT1 (protein O-linked mannose N-acetylglucosaminyltransferase 1 (beta 1,2-))
- PTPN5 (protein tyrosine phosphatase non-receptor type 5)
- RBMX (RNA binding motif protein X-linked)
- RIMS2 (regulating synaptic membrane exocytosis 2)
- SFRP4 (secreted frizzled related protein 4)
- SZRD1 (SUZ RNA binding domain containing 1)
- TMED7-TICAM2 (TMED7-TICAM2 readthrough)
- UTP6 (UTP6 small subunit processome component)
- WNT2B (Wnt family member 2B)
- WNT9B (Wnt family member 9B)
- XKRX (XK related X-linked)
- ZBTB8B (zinc finger and BTB domain containing 8B)
- ZC3H12C (zinc finger CCCH-type containing 12C)
- ZDHHC13 (zDHHC palmitoyltransferase 13)
- ZNF664 (zinc finger protein 664)

Score from -0.4 to -0.2 (59):
ACVR2B, ANKRD65, AP5M1, ARK2C, ATP8B4, BMP8B, CADM3, CALN1, CAPZB, CCDC144A, CCNL1, CCSAP, CPSF7, CTC-260F20.3, EPB41L1, FAM131A, GPR4, GSK3B, HES7, HNRNPA1, HOXA7, ITGA8, KCNA3, KIAA1958, KLF7,
LINC02914, LRP6, MAN1C1, MBNL1, MRPS35, MRTFB, NALF2, NCOA7, NFAM1, NMT1, OSER1, PAFAH2, PCP4L1, PDZD4, PHC1, POU2F1, PPP1R9B, PTCHD1, RAPGEF1, RDX, SAMD12, SELENOK, SF1, SHANK2, SLC38A4,
SORCS3, SRSF10, TLX1, TMEM41A, TRAF4, UCK2, USP6, WNT9A, ZFC3H1

Score weaker than -0.2, or not scored (102):
ABHD18 AC007040.11 AGO2 AJAP1 ANKRD52 ARHGEF40 ARSB ASB6 BAZ2B BNC2 C2orf72 CA7 CACNA1I CAND1 CENPP CHDH CITED2 CNOT2 CREB1 CYB561D1 DGKH ECE2 ETV6 EXT2 GINS2
GRIN1 GTPBP1 HDX HK1 HOXD9 HRK HS3ST3B1 IGF2BP1 IKZF3 IL20RA ITGBL1 KCMF1 KCNC3 KIF1B KIF5C KLHL18 KLHL31 KMT2D KPNA4 LARP4B LIF LIMD2 LRP4 LRRC4C MAMDC4
MEX3C MFSD2A MOCS2 MTMR3 MYO5A NACC2 NCKAP1 NDST1 NLGN2 NODAL NPAS4 NRARP NRG2 PEG10 PGK1 PHLDA3 PLN PPIL6 PPP1R16B PRICKLE2 PRMT7 PRRC2B PURG RGP1 RIMKLA
RNASEH2C RNF19B ROCK1 RP1-170O19.20 RTN2 SCML4 SENP5 SERPINH1 SMAD3 SOX12 SP7 SPOUT1 SPPL2A SPRY3 SPRYD7 TBC1D13 THG1L TP53INP2 UBD UBE2F UEVLD UNC13A ZBTB16 ZNF423 ZNF526
ZNF609 ZNF865

microRNA family: miR-346 (seed GUCUGCC)
Members: hsa-miR-346 UGUCUGCCCGCAUGCCUGCCUCU
